Organism: Homo sapiens
Source: Enrichr library Jensen DISEASES
Set type: genes associated with a disease
Resource: http://diseases.jensenlab.org/

Genes (11):
ENSA GUF1 ITGAL KIFBP NEU1 OSGEP PI3 RPS28 SAMM50 SNRPA1 STAB2

Gene list: Pasteurellosis
